Organism: Mus musculus
Source: Alliance of Genome Resources curated wild-type expression
Aspect: anatomical structure

Genes expressed here (13):
- Kdr (kinase insert domain protein receptor): (TS20, knock-in reporter) PMID:20848132; (TS21, knock-in reporter) PMID:20848132
- Hbb-bh1 (hemoglobin Z, beta-like embryonic chain): (TS21, RNA in situ)
- Igf1 (insulin-like growth factor 1): (TS21, RNA in situ)
- Kcnj8 (potassium inwardly-rectifying channel, subfamily J, member 8): (TS21, RNA in situ); (TS21, RNA in situ) PMID:19334288
- Cd34 (CD34 antigen): (TS21, RNA in situ)
- Gpr183 (G protein-coupled receptor 183): (TS21, RNA in situ) PMID:19334288; (TS21, RNA in situ)
- Tmem255a (transmembrane protein 255A): (TS21, RNA in situ); (TS21, RNA in situ) PMID:19334288
- Klhl4 (kelch-like 4): (TS21, RNA in situ)
- Pecam1 (platelet/endothelial cell adhesion molecule 1): (TS20, immunohistochemistry) PMID:21654186
- Dnmt1 (DNA methyltransferase 1): (TS23, RNA in situ)
- Col4a2 (collagen, type IV, alpha 2): (TS20, RNA in situ) PMID:19334288
- Fbn1 (fibrillin 1): (TS21, RNA in situ)
- Mmrn1 (multimerin 1): (TS21, RNA in situ)

Structure: developing vasculature of male mesonephros
Identifier: EMAPA:31537
Parent terms: part of mesonephros of male; part of developing vasculature of reproductive system
